# Primary motor area, Layer 6a

Organism: Mus musculus
Source: Enrichr library Allen Brain Atlas
Set type: genes expressed above or below the brain average in a brain structure
Resource: http://www.brain-map.org/

Up-regulated or higher (301):
4833439L19Rik, 4933427D14Rik, Abcc5, Abcd1, Abcf2, Acsl1, Actr8, Acvr1b, Adam15, Adgrl1, Adrb1, Afap1l1, Afg1l, Ak2, Akap6, Alg6, Amt, Apba2, Apbb3, Arfgef1, Arfip2, Arl16, Arl5c, Arpc4, Asap2,
Asb7, Atp2a2, Atp6v1h, Atrx, Bcor, Bdkrb1, Bicra, Bpnt1, C12ORF45, C15ORF40, C17ORF59, C2ORF47, Cacnb4, Cadm2, Capzb, Ccdc59, Ccnc, Cdh10, Cdipt, Cdk1, Cdk12, Cdkn1b, Cdyl2, Cenpb, Cetn2,
Cggbp1, Chrna2, Cldn14, Clk3, Commd2, Cpped1, Creg2, Cyfip2, Cyrib, D130043K22Rik, Dcaf8, Dclre1c, Dennd4b, Dennd5b, Dgki, Dhdds, Dlst, Dnase1l2, Dnmbp, Dnttip1, Dpp9, Dr1, Dstn, Dusp3, Dusp7,
Dut, Dyrk2, Ecd, Echdc1, Egfl7, Egr4, Emid1, Ephb6, Ezh1, Faf2, Fam117b, FAM205A, Fat3, Fhod3, FLJ22184, Flrt1, Fubp3, Gbp5, Gfra2, Ggps1, Gins1, Gipc1, Gngt2, Gnl1, Grip2,
Grk6, Grm3, H1f3, Hddc3, Hdlbp, Herc4, Hgs, Hip1r, Hmmr, Hs3st2, Hspa4, Hspbp1, Htr2a, Ide, Ift172, Il17d, Inppl1, Irgq, Kash5, Kcna6, Kcnq5, Kdm1a, KIAA1244, KIAA1462, KIAA1715,
Leng9, LOC100129361, Lratd2, Lrp1, Lrrc24, Lyst, Mapk10, Marchf5, Mbip, Lpcat4, Meis3, Melk, Hgf, Mettl9, Mical3, Mllt3, Mras, Mrpl38, Mrpl48, Myl4, Myo5a, N4bp3, Naa25, Nanos1, Ncbp2,
Ndufa12, Ndufa2, Ndufc2, Ngrn, Nipsnap2, Nlgn1, Nphp1, Nsa2, Ntm, Ntpcr, Nubp1, Nudt4, Or10j5, OR7A17, Oxa1l, Oxsm, Pa2g4, Pacc1, Pak5, Pcnp, Pdlim7, Pgap1, Phf12, Pik3r1, Pir,
Pmpca, Poldip2, Polr3h, Ppa1, Ppfia3, Ppid, Ppm1l, Ppme1, Ppp1ca, Prickle1, Psmb6, Psmb7, Psme4, Psmf1, Psmg3, Ptf1a, Ptpn11, Ptrh1, Pyroxd2, Rab11fip4, Rab39b, Rack1, Ralbp1, Rapgef1, Rb1,
Rbm18, Rbm19, Rbm6, Rgs13, Rhobtb2, Rint1, Rnf114, Rnf24, Rnf8, Rock1, Rxfp2, Sart3, Satb1, Scrn1, Sec24c, Sel1l, Sele, Serinc2, Setd1a, Sft2d1, Sgcz, Sgtb, SLC35E2B, Slc7a1, Slfn5,
Slitrk5, Smap1, Smpd1, Smyd3, Smyd5, Snx13, Spg7, Spire1, Spock1, Srpx, Ssbp3, St6gal2, Sulf2, Susd5, Sytl2, Tada3, Tbc1d23, Tbc1d30, Tbrg1, Tcf21, Tex28, Tfec, Thap4, Ticam2, Tlr2,
Tmed9, Tmeff1, Tmem127, Tmem14a, Tmem33, Tmem59, Tmem63c, Tmem64, Tmprss7, Tnfrsf11a, Tnpo2, Tomm34, Tor2a, Tpd52, Trak2, Tsga10, Ttc7, Ttll11, Tubgcp6, Tyrobp, Ubash3a, Ube2d1, Ube2e2, Ube4a, Ubxn1,
Ubxn6, Ulk3, Usp13, Usp14, Usp32, Vapa, Vcl, Vmp1, Vps37a, Wdr4, Wnt10a, Wwc1, Yipf1, Zbtb7a, Zfp143, Zfp260, Zfp637, Zfp661, Zfp668, Zfp74, Zfyve1, Zfyve21, ZNF43, ZNF471, ZNF839,
Sp2

Down-regulated or lower (300):
Sec31b, Pde6b, Glo1, Edem1, Cd177, Nfil3, Clvs2, Galr1, Clec12a, Sdc4, Aldh9a1, Entrep1, Dsp, Zkscan17, Sh2d1b1, Vwf, Socs6, P2ry6, Mcm2, Fgd5, Cxcl10, Slc18a2, Tex11, Pdk4, Clrn3,
Gfap, Slc6a9, Msx1, Gja1, Gabrg1, Emg1, Nrp2, Lair1, Sspo, Lmo2, Mmel1, Grin3b, Fgf13, Edaradd, Slamf9, Accs, Tacr3, Col5a2, Col6a6, Ccrl2, Slc67a1, Rbbp8, Osgin1, Dlk1, Or4m1,
Apool, Idh2, Anxa2, Elof1, C1ORF189, Trpm3, Gpr108, Kif5b, Gkap1, Qprt, Lims1, Lhfpl3, Ap3s2, APOBEC3B, Nlrp5, F3, Aktip, Krt25, Smoc1, Pcsk6, Isoc1, Prlhr, Tnip3, Ddc, Gprasp3,
Cgrrf1, Grb10, Gabrq, Setdb2, Cndp1, Sox13, Klhl25, Rxrb, Shh, Plekhg2, Mex3a, Ccdc137, Bbox1, Tbc1d4, Mgp, Pigp, Scarb1, Prss45, Mki67, Amdhd2, Tmem176a, Gmps, Slc41a3, Lamb2, Ing5,
Nts, C12ORF66, Tmem37, Fbln1, C22ORF23, Efemp2, Micall2, Islr, Glb1l3, Slc2a4, Tmem63a, Ets1, Slc5a3, Zfp474, Maob, C2ORF61, Cyp2e1, Ctnna3, Syt10, Ift46, Selenop, Knl1, Necab2, Il17rb, Zfp521,
Lmo1, Ube2f, Slc13a3, Nr2e3, Calb2, Htr2c, Art4, TAS2R1, Agfg2, Plekhf2, Gtf3c2, A2m, Srebf1, Plxnc1, Zfhx3, Igf2, Acadsb, Wdr18, Hopx, Ankfn1, Ebf3, Entpd6, Palb2, Aif1l, Npbwr1,
Tmub1, Higd1a, Tmco4, Galnt1, Glra3, Rbm47, Eef1d, Bicc1, Serpinh1, LGALS9B, Lgals8, Notch4, Peli2, Wnt16, Eml6, Clic6, ADH1C, Gfra1, Vwa1, Slc43a1, Snx22, Tmem117, Iqcf1, Rgs1, Izumo3,
C1ql2, Suv39h2, Fam76b, Prss37, Pbx3, Lhx5, Stk32a, Baiap3, Oaz2, Isl1, Prr5l, Cachd1, Vav1, Ttll3, Amigo2, Gbp6, Rtel1, Katna1, Hmgcs2, Slc45a2, Mid1, Taar5, Pdpn, Tram2, Ret,
Crp, Zbtb20, Rec8, Osm, ACSM2A, Tulp4, Il1r1, Sytl3, Cav1, Pde1c, Pafah1b3, Prss42, Matn3, Zfp423, Cysltr1, Slc25a24, Elmo3, Chpt1, Hsd17b2, Nr1h3, Btbd16, Peg10, Atp13a4, Zfp618, Vpreb3,
Phactr2, TAS2R7, Fgf21, Tas2r142-ps5, Adgrg4, Ak8, Olfml1, Ccdc78, Sparc, Ecel1, Stat3, Vit, Dtna, Ikzf1, Wee2, Pacrgl, Plcb3, Mylk, Oprm1, C12ORF71, Lrrc42, Yars1, Lrig1, As3mt, Serpinf1,
Rasgrp3, Ccne2, Fgfr3, Tppp3, Parvg, Cul7, Col9a1, Nkain4, Adam28, Sft2d2, Hnf4a, C20ORF96, Kcne4, Spo11, Slc35d2, Nfyc, Ndufaf2, Rcan3, Fcgr2b, Lmbr1l, Zdhhc4, Ucp2, Il13ra1, Clcc1, Adamts1,
Slc17a6, Mpp4, Fshb, Slc6a12, Sdc2, Pdik1l, Mmp9, Unc13d, Ngb, Sema3b, Avpr2, Ece2, C6ORF165, Pofut2, Adi1, Ttc24, Aqp4, Pla2g7, Prrx2, Gal, Znhit6, Crybg3, Serping1, Txnrd2, Lat
